Organism: Rattus norvegicus
Source: miEAA, Cellular miRNAome Highly expressed mature

microRNAs (14):
- rno-miR-127-3p
- rno-let-7f-5p
- rno-miR-143-3p
- rno-let-7c-5p
- rno-miR-222-3p
- rno-miR-30a-5p
- rno-miR-10a-5p
- rno-miR-22-3p
- rno-miR-100-5p
- rno-miR-27a-3p
- rno-miR-21-5p
- rno-miR-181a-5p
- rno-miR-10b-5p
- rno-miR-92a-3p

microRNA set: Highly expressed in Myoblast fetal
